Set: YOR1
Organism: Saccharomyces cerevisiae
Source: YeastEnrichr library PPI Hubs BioGRID 2018
Set type: interaction partners of the named gene

Genes (61):
MAK21, VMA6, VMA2, YJL070C, RPL7B, VPH1, LRE1, GPA2, YBR184W, ECM33, BFR1, RPL24A, SSA2, TCB3, YCK1, SSO2, RPL30, TOR2, MEP3, RPS1A, TPO4, RPL4A, RPP0, ATP1, FLC1,
YCK2, PST2, GAS5, RFS1, YPL199C, TPD3, MID2, SPT16, SSA1, PAR32, MUP1, NAB2, AGC1, TOR1, PUF3, RPL27A, RIE1, PBN1, YOR1, PLM2, IRC5, SFK1, CCR4, ISW1, DHH1,
BZZ1, RPL5, ERG11, RPL10, MIY3, OSH7, RAS2, PDR12, TOM1, GYL1, HPF1
